DG(22:4n6/0:0/20:4n3)
Homo sapiens, Harmonizome dataset HMDB Metabolites of Enzymes

Link: http://www.hmdb.ca/metabolites/HMDB56355
Set type: metabolite
Association: protein-metabolite associations by manual literature curation
Measurement: association by literature curation

Genes (108):
AGK, AKAP13, ARAF, ARHGAP29, ARHGAP45, ARHGEF2, ARHGEF28, AWAT1, AWAT2, BRAF, CDC42BPA, CDC42BPB, CDC42BPG, CDIPT, CDS1, CDS2, CEL, CHPT1, CIT, DAGLA, DAGLB, DEF8, DGAT1, DGAT2, DGAT2L6,
DGKA, DGKB, DGKD, DGKE, DGKG, DGKH, DGKI, DGKK, DGKQ, GAL3ST1, GMIP, KSR1, KSR2, LIPC, LIPE, LIPF, LIPG, LPL, MOGAT1, MOGAT2, MOGAT3, MYO9B, PCYT1A, PGS1, PITPNM1,
PLCB1, PLCB2, PLCB3, PLCB4, PLCD1, PLCD3, PLCD4, PLCE1, PLCG1, PLCG2, PLCH1, PLCH2, PLCZ1, PLEKHM1, PLEKHM3, PLPP1, PLPP2, PLPP3, PNLIP, PNLIPRP1, PNLIPRP2, PNLIPRP3, PNPLA2, PNPLA3, PNPLA4,
PRKCA, PRKCB, PRKCD, PRKCE, PRKCG, PRKCH, PRKCI, PRKCQ, PRKCZ, PRKD1, PRKD2, PRKD3, RAF1, RAPGEF2, RASGRP1, RASGRP2, RASGRP4, RASSF1, ROCK1, ROCK2, SGMS1, SGMS2, SLC27A1, STAC3, TNS2,
TRPC3, TRPC6, TRPC7, UNC13A, UNC13B, UNC13C, VAV2, VAV3
